Organism: Candidozyma auris
Source: Gene Ontology annotations
Aspect: biological process
Evidence codes: IEA electronic annotation

Genes annotated directly (2):
- B9J08_000549: acts upstream of or within, IEA
- B9J08_002487: acts upstream of or within, IEA

GO term: regulation of protein localization to mitotic spindle pole body
Any process that modulates the frequency, rate or extent of protein localization to mitotic spindle pole body.
Identifier: GO:1902542
Synonyms: regulation of protein localisation to mitotic spindle pole body
Parent terms: is a regulation of protein localization to spindle pole body
Regulates: regulates protein localization to mitotic spindle pole body
